Relations of Homo sapiens ELAVL2 in MSigDB transcription factor motif sets, through Pathway Commons

ELAVL2 has its expression controlled by AHR; AR; ATP12A; BACH1; CDX2; CEBPA; CEBPB; CEBPG; ELK1; FOXJ1; FOXO1; FOXO4; FOXQ1; GATA1; GATA4; HAND1; HNF1A; IL10; IRF7; IRF8; JUN; LEF1; MAZ; MEIS1; MIF.
ELAVL2 has its expression controlled by MSX1; MYOD1; MYOG; NR3C1; PAX3; PAX4; PBX1; POU1F1; POU2F1; POU3F1; POU6F1; REPIN1; RUNX1; RUNX2; RXRB; SMAD1; SOX5; SOX9; SP1; SRY; STAT1; STAT5A; TCF3; TFCP2; TFDP1.
ELAVL2 has its expression controlled by TGIF1; TLX2; VSX1; XBP1; ZHX2; ZNF384.